# alternative oxidase activity

Organism: Dictyostelium discoideum
Source: Gene Ontology annotations
Aspect: molecular function
Evidence codes: IEA electronic annotation

Catalysis of the oxidation of ubiquinol by diverting electrons from the standard electron transfer chain, transferring them from ubiquinol to oxygen and generating water as the product.

Genes annotated directly (1):
- aoxA (hypothetical protein): enables, IEA

Identifier: GO:0009916
Parent terms: is a oxidoreductase activity, acting on diphenols and related substances as donors, oxygen as acceptor
